decreased vegetative cell population growth (part 1 of 4)
Schizosaccharomyces pombe, PomBase single-locus phenotype annotations

A cell population phenotype in which the growth of a population of cells is decreased relative to normal in the vegetative growth phase of the life cycle. Decreased growth may reflect a reduced growth rate (i.e. slower growth), growth that occurs to a lesser extent than normal, or both.

Identifier: FYPO:0001355
Synonyms: reduced vegetative cell population growth
Parent terms: is a decreased cell population growth; is a abnormal vegetative cell population growth; is a viable vegetative cell population
Child terms with annotated genes: decreased cell population growth at low temperature (463); decreased cell population growth at high temperature (430); decreased cell population growth on ammonia nitrogen source (15); decreased cell population growth on proline nitrogen source (499); decreased cell population growth on galactose carbon source (453); decreased cell population growth on glycerol/ethanol carbon source (27); decreased cell population growth on glycerol carbon source (688); decreased cell population growth on raffinose carbon source (2); decreased cell population growth on sucrose carbon source (409); decreased cell population growth on trehalose carbon source (1); decreased cell population growth on glucose carbon source (265); abolished vegetative cell population growth (217); decreased cell population growth on gluconate carbon source (15); decreased cell population growth on maltose carbon source (397); decreased anaerobic cell population growth (8); decreased cell population growth during glucose starvation (581); decreased cell population growth on non-fermentable carbon source (1); decreased vegetative cell population growth during phosphate starvation (1); progressively decreasing vegetative cell population growth rate (1); progressively decreasing vegetative cell population growth rate followed by return to normal growth rate (1); decreased cell population growth on serine nitrogen source (541); decreased cell population growth on phenylalanine nitrogen source (12); decreased cell population growth on leucine nitrogen source (1); decreased cell population growth on alanine nitrogen source (1); decreased vegetative cell population growth on low glucose (70); decreased cell population growth on arginine nitrogen source (17); decreased cell population growth on cysteine nitrogen source (4); decreased cell population growth on isoleucine nitrogen source (9); decreased cell population growth on methionine nitrogen source (3); decreased cell population growth on glutamate nitrogen source (557); decreased cell population growth on lysine nitrogen source (525); decreased cell population growth on fructose carbon source (134); decreased cell population growth on ethanol carbon source (334); decreased cell population growth on lysine and proline nitrogen source (898); decreased cell population growth on lysine and serine nitrogen source (555); decreased cell population growth on xylose carbon source (348); decreased cell population growth on mannitol carbon source (424); decreased cell population growth on glycerol and galactose carbon source (273); decreased vegetative cell population growth after short incubation in hydroxyurea (3)
Further genes annotated only to more specific terms: 1732

Genes whose perturbation gives this phenotype (934):
- SPOM_SPBC1604.04: SPBC1604.04delta (deletion, cell growth assay) PMID:25552606
- bag101: bag101delta (deletion, cell growth assay) PMID:37787768
- cys11: cys11delta (deletion, cell growth assay) PMID:18665268
- sla1: sla1delta (deletion, cell growth assay) PMID:28977649
- fmt1: fmt1delta (deletion, cell growth assay) PMID:37787768
- sep1: sep1delta (deletion, cell growth assay) PMID:37787768; sep1delta (deletion, cell growth assay) PMID:18059475
- brl2: brl2delta (deletion, cell growth assay) PMID:37787768
- SPOM_SPAC27E2.11C: SPAC27E2.11cdelta (deletion, cell growth assay) PMID:37787768
- ski2: ski2delta (deletion, cell growth assay) PMID:37787768
- tpz1: tpz1-K242R (amino_acid_mutation, Not assayed or wild type, cell growth assay) PMID:29774234
- asp1 (inositol hexakisphosphate kinase/inositol pyrophosphate synthase): asp1(1-385) (partial_amino_acid_deletion, Not assayed or wild type, cell growth assay) PMID:38899862; asp1(1-385) (partial_amino_acid_deletion, Not assayed or wild type, cell growth assay) PMID:41974504; asp1(1-385) (partial_amino_acid_deletion, Not assayed or wild type, cell growth assay) PMID:38133430; 14 more
- gid8: gid8delta (deletion, cell growth assay) PMID:37787768
- rps2402: rps2402delta (deletion, cell growth assay) PMID:34984977
- prp11: prp11-D303A (amino_acid_mutation, Not assayed or wild type, cell growth assay) PMID:22064476; prp11-L305A (amino_acid_mutation, Not assayed or wild type, cell growth assay) PMID:22064476
- rga7: rga7::ura4+ (disruption, Null, cell growth assay) PMID:25977474; rga7::kanMX6 (disruption, Null, cell growth assay) PMID:25977474; rga7delta (deletion, cell growth assay) PMID:37787768
- ams2 (GATA-type transcription factor Ams2): ams2delta (deletion, cell growth assay) PMID:25552606; ams2delta (deletion, cell growth assay) PMID:23267073; ams2+ (wild_type, Overexpression, cell growth assay) PMID:20230746
- sea3: sea3delta (deletion, cell growth assay) PMID:27053105; sea3delta (deletion, cell growth assay) PMID:33534698
- SPOM_SPBC21B10.15: SPBC21B10.15delta (deletion, cell growth assay) PMID:37787768; SPBC21B10.15delta (deletion, cell growth assay) PMID:25552606
- cdc11: cdc11-PD21 (unknown, Not assayed or wild type, cell growth assay) PMID:10924454
- snu32: snu32-153 (partial_nucleotide_deletion, Overexpression, cell growth assay) PMID:18522942
- abo1: abo1delta (deletion, cell growth assay) PMID:34580178
- hip1: hip1delta (deletion, cell growth assay) PMID:39878217
- myp2: myp2delta (deletion, cell growth assay) PMID:20110347; myp2delta (deletion, cell growth assay) PMID:15743909; myp2delta (deletion, cell growth assay) PMID:10769212
- rrp17: rrp17delta (deletion, cell growth assay) PMID:37787768
- SPOM_SPBC18E5.10: SPBC18E5.10delta (deletion, cell growth assay) PMID:37787768
- rad24: rad24delta (deletion, cell growth assay) PMID:38269097
- ime4: ime4delta (deletion, cell growth assay) PMID:37787768
- cki2: cki2+ (wild_type, Overexpression, cell growth assay) PMID:8163505
- SPOM_SPAC15A10.06 (CPA1 sodium ion/proton antiporter): nhx1delta (deletion, microscopy) PMID:25651869
- omh6: omh6delta (deletion, cell growth assay) PMID:37787768; omh6delta (deletion, cell growth assay) PMID:27168121
- swd1: swd1delta (deletion, cell growth assay) PMID:37787768
- ire1 (serine/threonine protein kinase Ppk4): ire1delta (deletion, cell growth assay) PMID:15821139; ire1delta (deletion, cell growth assay) PMID:38360270
- gad8: gad8delta (deletion, cell growth assay) PMID:38971312
- wee1: wee1delta (deletion, cell growth assay) PMID:15821139
- rox3: rox3delta (deletion, cell growth assay) PMID:37787768
- cyc1: cyc1delta (deletion, cell growth assay) PMID:37787768
- rpl3601: rpl3601delta (deletion, cell growth assay) PMID:37787768
- rex1: rex1delta (deletion, cell growth assay) PMID:37787768
- npr2: npr2::kanMX4 (disruption, Null, cell growth assay) PMID:26689777; npr2::ura4+ (disruption, Null, cell growth assay) PMID:26689777
- SPOM_SPAC1327.01C: SPAC1327.01cdelta (deletion, cell growth assay) PMID:37787768
- ulp2: ulp2delta (deletion, cell growth assay) PMID:26221037
- ypa1: ypa1delta (deletion, microscopy) PMID:25651869
- uch2: uch2delta (deletion, cell growth assay) PMID:37787768
- nat2: nat2delta (deletion, microscopy) PMID:25651869
- upf2: upf2delta (deletion, cell growth assay) PMID:37787768; upf2delta (deletion, cell growth assay) PMID:25552606
- pvg5: pvg5delta (deletion, cell growth assay) PMID:37787768
- SPOM_SPNCRNA.175: SPNCRNA.175+ (wild_type, Overexpression, cell growth assay) PMID:34984977
- spb70: spb70-U01 (amino_acid_mutation, Not assayed or wild type, cell growth assay) PMID:15314153; spb70-U12 (amino_acid_mutation, Not assayed or wild type, cell growth assay) PMID:15314153; spb70-U14 (amino_acid_mutation, Not assayed or wild type, cell growth assay) PMID:15314153; 2 more
- arp42: arp42delta (deletion, cell growth assay) PMID:21712547
- sur2: sur2delta (deletion, cell growth assay) PMID:37787768
- uaf2: uaf2-W128F (amino_acid_mutation, Not assayed or wild type, cell growth assay) PMID:15121844; uaf2-R145A,E146A (amino_acid_mutation, Not assayed or wild type, cell growth assay) PMID:15121844; uaf2-W128A (amino_acid_mutation, Not assayed or wild type, cell growth assay) PMID:15121844
- cul4: cul4delta (deletion, cell growth assay) PMID:16252005; cul4delta (deletion, cell growth assay) PMID:16127433
- SPOM_SPBC1198.03C: SPBC1198.03cdelta (deletion, cell growth assay) PMID:37787768
- erg4: erg4delta (deletion, microscopy) PMID:25651869
- hht2: hht2delta (deletion, cell growth assay) PMID:32152323
- tam6: dmo2delta (deletion, cell growth assay) PMID:25552606; dmo2delta (deletion, cell growth assay) PMID:37787768
- gcs1: gcs1delta (deletion, cell growth assay) PMID:18665268; gcs1delta (deletion, cell growth assay) PMID:25552606; gcs1delta (deletion, cell growth assay) PMID:27053105
- rhp14: rhp14delta (deletion, cell growth assay) PMID:37787768
- htb1: htb1-G52D (amino_acid_mutation, Not assayed or wild type, cell growth assay) PMID:38718864; htb1-P102L (amino_acid_mutation, Not assayed or wild type, cell growth assay) PMID:40402811; htb1-G52D-K119R (amino_acid_mutation, Not assayed or wild type, cell growth assay) PMID:38718864; 6 more
- coq4: coq4delta (deletion, cell growth assay) PMID:18665268
- atp2: atp2delta (deletion, cell growth assay) PMID:37787768
- smp4: smp4delta (deletion, cell growth assay) PMID:37787768
- ufd1: ufd1-4 (amino_acid_mutation, Not assayed or wild type, cell growth assay) PMID:22730331; ufd1-2 (amino_acid_mutation, Not assayed or wild type, cell growth assay) PMID:22730331; ufd1deltaCt (partial_amino_acid_deletion, Not assayed or wild type, cell growth assay) PMID:26537787; 6 more
- rfc2: rfc2-Q131 (amino_acid_mutation, Not assayed or wild type, cell growth assay) PMID:9862966; rfc2-K173 (amino_acid_mutation, Not assayed or wild type, cell growth assay) PMID:9862966
- est1: est1delta (deletion, cell growth assay) PMID:25669599
- tup11: tup11delta (deletion, cell growth assay) PMID:37787768
- pek1: pek1delta (deletion, cell growth assay) PMID:34984977; pek1delta (deletion, cell growth assay) PMID:15821139
- dna2 (DNA replication endonuclease-helicase Dna2): dna2-C1 (amino_acid_mutation, Not assayed or wild type, cell growth assay) PMID:10880469; dna2-L1097S (amino_acid_mutation, Not assayed or wild type, cell growth assay) PMID:27729451; dna2-C2 (amino_acid_mutation, Not assayed or wild type, cell growth assay) PMID:15576681
- SPOM_SPBC1604.03C: SPBC1604.03cdelta (deletion, cell growth assay) PMID:37787768
- pps1: pps1delta (deletion, cell growth assay) PMID:17905925
- spt6: spt6delta (deletion, cell growth assay) PMID:37787768; spt6-1 (partial_amino_acid_deletion, Not assayed or wild type, cell growth assay) PMID:28218250; spt6-1 (partial_amino_acid_deletion, Not assayed or wild type, cell growth assay) PMID:21844224
- osm1: osm1delta (deletion, cell growth assay) PMID:27053105
- met14: met14delta (deletion, cell growth assay) PMID:18665268
- mlo3 (RNA-binding protein Mlo3): mlo3delta (deletion, cell growth assay) PMID:15990877; mlo3delta (deletion, cell growth assay) PMID:30652128
- spt16: spt16-2 (unknown, Not assayed or wild type, cell growth assay) PMID:28218250; spt16-1 (unknown, Not assayed or wild type, cell growth assay) PMID:28218250
- arg11: arg11delta (deletion, cell growth assay) PMID:18665268
- srx1: srx1delta (deletion, cell growth assay) PMID:18665268
- sor1: sor1-F299A (amino_acid_mutation, Not assayed or wild type, cell growth assay) PMID:38830897; sor1-V302A (amino_acid_mutation, Not assayed or wild type, cell growth assay) PMID:38830897; sor1-Y305A (amino_acid_mutation, Not assayed or wild type, cell growth assay) PMID:38830897
- mtx1: mtx1delta (deletion, cell growth assay) PMID:27053105
- tlc4: tlc4delta (deletion, cell growth assay) PMID:34984977
- rga6: rga6+ (wild_type, Overexpression, cell growth assay) PMID:26960792; rga6+ (wild_type, Overexpression, cell growth assay) PMID:11737264
- naa25: naa25delta (deletion, microscopy) PMID:20807799
- cid12: cid12delta (deletion, cell growth assay) PMID:27053105
- naa20: naa20delta (deletion, cell growth assay) PMID:37787768
- bgs1: cps1-191 (unknown, Not assayed or wild type, cell growth assay) PMID:26702831; cps1-191 (unknown, Not assayed or wild type, cell growth assay) PMID:39156640
- mss1 (GTPase mss1): mss1delta (deletion, cell growth assay) PMID:18665268; mss1delta (deletion, cell growth assay) PMID:37787768
- SPOM_SPACUNK4.17: SPACUNK4.17delta (deletion, cell growth assay) PMID:37787768
- oga1: oga1delta (deletion, cell growth assay) PMID:34984977
- sal3: sal3delta (deletion, cell growth assay) PMID:37787768
- ash2: ash2delta (deletion, cell growth assay) PMID:37787768
- wdr44: wdr44delta (deletion, cell growth assay) PMID:34984977
- smn1: smn1+ (wild_type, Overexpression, cell growth assay) PMID:10816558; smn1-A134E (amino_acid_mutation, Not assayed or wild type, cell growth assay) PMID:33754639; tdSMN (fusion_or_chimera, Not assayed or wild type, cell growth assay) PMID:20400941; 2 more
- nda3: nda3-KM311 (amino_acid_mutation, Not assayed or wild type, cell growth assay) PMID:15743909
- cis4: cis4delta (deletion, cell growth assay) PMID:29529046
- bud23: bud23delta (deletion, cell growth assay) PMID:37787768
- rpl3702: rpl3702delta (deletion, cell growth assay) PMID:37787768
- lon1: lon1delta (deletion, cell growth assay) PMID:37787768
- mor2: mor2-786 (nucleotide_mutation, Not assayed or wild type, cell growth assay) PMID:38442865
- pit1: pit1delta (deletion, cell growth assay) PMID:37787768; pit1delta (deletion, cell growth assay) PMID:15821139
- rec14: rec14delta (deletion, cell growth assay) PMID:37787768
- ckk2: ckk2delta (deletion, cell growth assay) PMID:37787768; ckk2delta (deletion, cell growth assay) PMID:15821139
- iec1: iec1delta (deletion, cell growth assay) PMID:25669599
- ski3: ski3delta (deletion, cell growth assay) PMID:37787768
- pof15: pof15delta (deletion, cell growth assay) PMID:37787768
- SPOM_SPNCRNA.1073: SPNCRNA.1073+ (wild_type, Overexpression, cell growth assay) PMID:34984977
- orb6: orb6-25 (unknown, Not assayed or wild type, cell growth assay) PMID:38442865
- vps901 (guanine nucleotide exchange factor Vps901): vps901delta (deletion, cell growth assay) PMID:37787768
- SPOM_SPBC56F2.05C: SPBC56F2.05cdelta (deletion, cell growth assay) PMID:37787768
- cdc2 (cyclin-dependent protein kinase Cdk1/Cdc2): cdc2-as (amino_acid_mutation, Not assayed or wild type, cell growth assay) PMID:39387272; cdc2-M55 (unknown, Not assayed or wild type, cell growth assay) PMID:16453733; cdc2-M26 (amino_acid_mutation, Not assayed or wild type, cell growth assay) PMID:16453733; 3 more
- cut3: cut3-S647P (amino_acid_mutation, Not assayed or wild type, cell growth assay) PMID:30914423
- prp5: prp5-1 (unknown, Not assayed or wild type, cell growth assay) PMID:9745017
- nop52: nop52delta (deletion, cell growth assay) PMID:37787768
- gtr2: gtr2delta (deletion, cell growth assay) PMID:26689777; gtr2delta (deletion, cell growth assay) PMID:39010328
- mcs6: mcs6-S165A (amino_acid_mutation, Not assayed or wild type, cell growth assay) PMID:16428435
- ctf18: ctf18delta (deletion, cell growth assay) PMID:21712547
- pld1: pld1delta (deletion, cell growth assay) PMID:37787768
- pef1: pef1delta (deletion, cell growth assay) PMID:15821139
- ymc1: ymc1delta (deletion, cell growth assay) PMID:37787768
- gsk31: gsk31delta (deletion, cell growth assay) PMID:37787768
- usp107: usp107-DAmP (fusion_or_chimera, Overexpression, cell growth assay) PMID:28446597
- erv29: erv29delta (deletion, cell growth assay) PMID:25552606; erv29delta (deletion, cell growth assay) PMID:37787768
- cbp3: cbp3delta (deletion, cell growth assay) PMID:37787768; cbp3delta (deletion, cell growth assay) PMID:25552606
- mim2: mim2delta (deletion, cell growth assay) PMID:33138913; mim2delta (deletion, cell growth assay) PMID:21270388
- ags1: mok1-664 (amino_acid_mutation, Not assayed or wild type, cell growth assay) PMID:18793338
- mug8: mug8delta (deletion, cell growth assay) PMID:37787768
- cti6: cti6delta (deletion, cell growth assay) PMID:37787768
- SPOM_SPBC409.18: SPBC409.18delta (deletion, cell growth assay) PMID:27053105
- fkh2: fkh2delta (deletion, cell growth assay) PMID:37787768
- pex5: pex5delta (deletion, cell growth assay) PMID:37787768
- rpl1801: rpl1801delta (deletion, cell growth assay) PMID:37787768
- bud20: bud20delta (deletion, cell growth assay) PMID:37787768
- mdn1: mdn1-A5 (amino_acid_mutation, Not assayed or wild type, cell growth assay) PMID:27667686; mdn1-R4-2 (amino_acid_mutation, Not assayed or wild type, cell growth assay) PMID:27667686; mdn1-B4 (amino_acid_mutation, Not assayed or wild type, cell growth assay) PMID:27667686; 14 more
- ecm33: ecm33delta (deletion, cell growth assay) PMID:25552606
- trt1: trt1delta::his3+ (disruption, Null, cell growth assay) PMID:9252327; trt1::ura4+ (disruption, Not assayed or wild type, cell growth assay) PMID:9252327
- edc1: edc1delta (deletion, cell growth assay) PMID:27168121
- wip1 (CENP-W family protein Wip1): wip1delta (deletion, cell growth assay) PMID:21270388
- cdc17: cdc17-K42 (amino_acid_mutation, Not assayed or wild type, cell growth assay) PMID:34292936
- rpl2102: rpl2102delta (deletion, cell growth assay) PMID:37787768
- gep3: gep3delta (deletion, cell growth assay) PMID:37787768
- erf4 (palmitoyltransferase complex subunit Erf4): erf4delta (deletion, cell growth assay) PMID:27053105
- ppk18: ppk18delta (deletion, cell growth assay) PMID:15821139; ppk18delta (deletion, cell growth assay) PMID:37787768
- ddb1: ddb1delta (deletion, cell growth assay) PMID:37787768; ddb1delta (deletion, cell growth assay) PMID:16252005; ddb1delta (deletion, cell growth assay) PMID:32692737
- mtd1: mtd1delta (deletion, cell growth assay) PMID:37787768
- sld3 (DNA replication pre-initiation complex subunit Sld3): sld3-4A698 (amino_acid_mutation, Not assayed or wild type, cell growth assay) PMID:21593208; sld3-5A (amino_acid_mutation, Not assayed or wild type, cell growth assay) PMID:21593208; sld3-5D (amino_acid_mutation, Not assayed or wild type, cell growth assay) PMID:21593208; 2 more
- pgl1: pgl1delta (deletion, microscopy) PMID:25651869
- mph1: mph1delta (deletion, cell growth assay) PMID:15821139; mph1delta (deletion, cell growth assay) PMID:22660415
- snR94: snR94delta (deletion, cell growth assay) PMID:15716270
- tor2: tor2-13 (amino_acid_mutation, Not assayed or wild type, cell growth assay) PMID:39010328; tor2-ts6 (amino_acid_mutation, Not assayed or wild type, cell growth assay) PMID:33574613; tor2-ts6 (amino_acid_mutation, Not assayed or wild type, cell growth assay) PMID:39010328; 1 more
- mfc1: mfc1delta (deletion, cell growth assay) PMID:37787768
- sgf73: sgf73delta (deletion, cell growth assay) PMID:37787768
- ubi1: ubi1delta (deletion, cell growth assay) PMID:37787768
- yox1: yox1delta (deletion, cell growth assay) PMID:37787768
- fep1: fep1delta (deletion, cell growth assay) PMID:18665268
- srk1: srk1delta (deletion, cell growth assay) PMID:15821139
- ksg1: ksg1-as (amino_acid_mutation, Not assayed or wild type, cell growth assay) PMID:39476757; ksg1-208 (amino_acid_mutation, Not assayed or wild type, cell growth assay) PMID:10071224; ksg1-208 (amino_acid_mutation, Not assayed or wild type, cell growth assay) PMID:35082773
- spt8: sep9-307 (partial_nucleotide_deletion, Not assayed or wild type, cell growth assay) PMID:10392445
- mtg1 (GTPase Mtg1): mtg1delta (deletion, cell growth assay) PMID:34984977; mtg1delta (deletion, cell growth assay) PMID:37787768; mtg1delta (deletion, cell growth assay) PMID:18665268
- rhb1: rhb1-D122A (amino_acid_mutation, Knockdown, cell growth assay) PMID:10835385
- adg1: adg1delta (deletion, cell growth assay) PMID:27168121
- ace2: ace2delta (deletion, cell growth assay) PMID:37787768
- mok12: mok12+ (wild_type, Overexpression, cell growth assay) PMID:16420355
- nuc2: nuc2-663 (amino_acid_mutation, Not assayed or wild type, cell growth assay) PMID:8978689; nuc2+ (wild_type, Overexpression, cell growth assay) PMID:7622618
- dpb4: dpb4delta (deletion, cell growth assay) PMID:37787768
- dsc3: dsc3delta (deletion, cell growth assay) PMID:37787768
- pmk1: pmk1delta (deletion, cell growth assay) PMID:15821139
- SPOM_SPAC4H3.03C (glucan 1,4-alpha-glucosidase): SPAC4H3.03cdelta (deletion, cell growth assay) PMID:37787768
- pst1: pst1-2 (unknown, Not assayed or wild type, cell growth assay) PMID:17450151
- adh1 (alcohol dehydrogenase Adh1): adh1delta (deletion, cell growth assay) PMID:37787768
- big1: big1delta (deletion, cell growth assay) PMID:15797925; big1delta (deletion, cell growth assay) PMID:27053105
- rik1: rik1delta (deletion, cell growth assay) PMID:37787768
- csx1: csx1delta (deletion, cell growth assay) PMID:37787768
- srb11: srb11delta (deletion, cell growth assay) PMID:37787768
- cox24: cox24delta (deletion, cell growth assay) PMID:37787768
- tom7: tom7delta (deletion, cell growth assay) PMID:37787768; tom7delta (deletion, cell growth assay) PMID:27053105
- duf89: duf89delta (deletion, cell growth assay) PMID:34984977; duf89delta (deletion, cell growth assay) PMID:37787768
- nus1: nus1delta (deletion, cell growth assay) PMID:37787768
- dad3: dad3delta (deletion, cell growth assay) PMID:37787768
- rps801: rps801delta (deletion, cell growth assay) PMID:37787768
- mto1: mto1delta (deletion, cell growth assay) PMID:37787768
- atp10: atp10delta (deletion, cell growth assay) PMID:27053105
- pat1: pat1-NLS (fusion_or_chimera, Not assayed or wild type, cell growth assay) PMID:41298081; pat1+ (wild_type, Overexpression, cell growth assay) PMID:10805744
- orc1: rid1-1 (nucleotide_mutation, Not assayed or wild type, cell growth assay) PMID:20799962
- elp6 (elongator complex subunit Elp6): elp6delta (deletion, cell growth assay) PMID:34984977; elp6delta (deletion, cell growth assay) PMID:18665268; elp6delta (deletion, microscopy) PMID:25651869
- slx8: slx8-1 (unknown, Not assayed or wild type, cell growth assay) PMID:26537787; slx8-29 (unknown, Not assayed or wild type, cell growth assay) PMID:41330900; slx8-29 (unknown, Not assayed or wild type, cell growth assay) PMID:27398807; 2 more
- vps1302: vps1302delta (deletion, cell growth assay) PMID:21850271
- dps1 (decaprenyl diphosphate synthase subunit Dps1): dps1delta (deletion, cell growth assay) PMID:18665268
- pab1: pab1delta (deletion, cell growth assay) PMID:27398807
- wtf25: wtf25-GFP::GBP-DUB (other, Ectopic, cell growth assay) PMID:38097609
- mal3: mal3delta (deletion, cell growth assay) PMID:37787768
- grn1: grn1-deltaG5* (partial_amino_acid_deletion, Not assayed or wild type, cell growth assay) PMID:16251348; grn1-deltaG1 (partial_amino_acid_deletion, Not assayed or wild type, cell growth assay) PMID:16251348; grn1-deltaG3 (partial_amino_acid_deletion, Not assayed or wild type, cell growth assay) PMID:16251348; 4 more
- lkh1 (dual-specificity): lkh1delta (deletion, cell growth assay) PMID:15821139
- shy1: shy1delta (deletion, cell growth assay) PMID:37787768
- mce1: mce1delta (deletion, cell growth assay) PMID:25552606
- spc2: spc2delta (deletion, cell growth assay) PMID:37787768
- fil1: fil1delta (deletion, cell growth assay) PMID:26152587
- coa1: coa1delta (deletion, cell growth assay) PMID:37787768
- vps29 (retromer complex subunit Vps29): vps29delta (deletion, cell growth assay) PMID:37787768; vps29delta (deletion, cell growth assay) PMID:27053105
- pht1: pht1delta (deletion, cell growth assay) PMID:34984977; pht1delta (deletion, cell growth assay) PMID:28446597
- plb3 (lysophospholipase Plb3): plb3delta (deletion, cell growth assay) PMID:37787768
- SPOM_SPBC1271.08C: SPBC1271.08cdelta (deletion, cell growth assay) PMID:37787768
- elp2: elp2delta (deletion, cell growth assay) PMID:37787768
- zrg17: zrg17delta (deletion, cell growth assay) PMID:29529046
- ade9: ade9delta (deletion, cell growth assay) PMID:37787768
- hsk1: hsk1-89 (amino_acid_mutation, Not assayed or wild type, cell growth assay) PMID:11359920; hsk1-89 (amino_acid_mutation, Not assayed or wild type, cell growth assay) PMID:24656819; hsk1-89 (amino_acid_mutation, Not assayed or wild type, cell growth assay) PMID:21099360; 1 more
- mpa1: mpa1delta (deletion, cell growth assay) PMID:37787768
- ppk9: ppk9delta (deletion, cell growth assay) PMID:27053105
- ssp1: ssp1delta (deletion, cell growth assay) PMID:15821139
- pro1: pro1delta (deletion, cell growth assay) PMID:25552606
- ppr4: ppr4delta (deletion, cell growth assay) PMID:34984977; ppr4delta (deletion, cell growth assay) PMID:18665268
- uba42: uba42delta (deletion, cell growth assay) PMID:37787768
- red1: red1delta (deletion, cell growth assay) PMID:37787768; red1delta (deletion, cell growth assay) PMID:36002457
- mde10: mde10delta (deletion, cell growth assay) PMID:37787768
- par1 (serine/threonine protein phosphatase PP2A regulatory subunit B-56 Par1): par1+ (wild_type, Overexpression, cell growth assay) PMID:11380623
- atg43: atg43-deltaC60 (partial_amino_acid_deletion, Not assayed or wild type, cell growth assay) PMID:33138913; atg43delta (deletion, cell growth assay) PMID:37787768; atg43delta (deletion, cell growth assay) PMID:33138913; 2 more
- rng2: rng2-D5 (amino_acid_mutation, Not assayed or wild type, cell growth assay) PMID:11294907; rng2-D5 (amino_acid_mutation, Not assayed or wild type, cell growth assay) PMID:15743909
- ppt2: ppt2delta (deletion, cell growth assay) PMID:21270388
- tor1: tor1delta (deletion, cell growth assay) PMID:34984977; tor1delta (deletion, cell growth assay) PMID:38971312
- ssn6: ssn6delta (deletion, cell growth assay) PMID:37787768
- rdl2: rdl2delta (deletion, cell growth assay) PMID:34984977
- kri1: kri1delta (deletion, cell growth assay) PMID:37787768
- mub1: mub1delta (deletion, cell growth assay) PMID:21850271; mub1delta (deletion, cell growth assay) PMID:37787768
- pfd2 (prefoldin subunit 2): pfd2delta (deletion, cell growth assay) PMID:37787768
- drc1: drc1-P112S (amino_acid_mutation, cell growth assay) PMID:11937031; drc1-CD5A (amino_acid_mutation, Not assayed or wild type, cell growth assay) PMID:11937031; drc1-T111E (amino_acid_mutation, Not assayed or wild type, cell growth assay) PMID:21593208
- usp102: usp102delta (deletion, microscopy) PMID:25651869
- ppm1: ppm1delta (deletion, cell growth assay) PMID:37787768
- coa2: coa2delta (deletion, cell growth assay) PMID:25552606
- gld1: gld1+ (wild_type, Overexpression, cell growth assay) PMID:20396879; gld1delta (deletion, cell growth assay) PMID:20396879
- swi3: swi3-E42 (amino_acid_mutation, Not assayed or wild type, cell growth assay) PMID:20967229; swi3-W95R (amino_acid_mutation, Not assayed or wild type, cell growth assay) PMID:20967229; swi3-Y111C (amino_acid_mutation, Not assayed or wild type, cell growth assay) PMID:20967229; 3 more
